Organism: Homo sapiens
Source: Enrichr library PFOCR Pathways 2023
Set type: genes read from a pathway figure of a published paper
Resource: https://pfocr.wikipathways.org/

Genes (9):
MRE11, ORC1, ORC2, ORC3, ORC4, ORC5, ORC6, RAD50, TBP

Gene list: PMC6061795 F8
Study: PMC6061795
